# aplasia/hypoplasia of the skin

Organism: Homo sapiens
Source: Harmonizome dataset HPO Gene-Disease Associations
Set type: phenotype
Association: gene-phenotype associations by mapping disease genes to disease phenotypes
Measurement: association by data aggregation

Genes (112):
ABCC6, ADAMTS2, AIP, ALAD, ALDH18A1, ALX4, ANTXR2, ARHGAP31, ARMC5, ATM, B3GALT6, B4GALT7, BMS1, CHRNG, CHUK, COL1A1, COL1A2, COL3A1, COL5A1, COL5A2, COL7A1, COX7B, CPOX, CTC1, CUL4B,
DDB2, DHCR24, DKC1, DOCK6, DST, EBP, EDA, EDAR, EDARADD, EOGT, ERCC2, ERCC3, ERCC6, FBN1, FERMT1, FLNA, GNAS, GNPTAB, GORAB, HCCS, HDAC8, HFE, ITGA6, ITGB4, KRT14,
KRT2, KRT5, LAMA3, LAMB3, LAMC2, LIFR, LMNA, MGP, MMP1, MSX2, MTAP, MVK, NFIX, NHP2, NOP10, NOTCH1, NSDHL, ORC1, PDE11A, PDE8B, PEPD, PIK3R1, PLEC, PLOD1, POLD1,
POLH, PORCN, PPOX, PRKAR1A, PROC, PROS1, PTDSS1, PYCR1, RBPJ, RECQL4, RTEL1, SATB2, SH3BP2, SLC29A3, SLC2A10, SLC39A13, SMAD3, SOX18, TERC, TERT, TFAP2A, TGFBR1, TGFBR2, TINF2, TNXB,
TP63, TRAF6, TWIST2, UBE3B, UBR1, UROD, USB1, WRAP53, WRN, XPA, XPC, ZMPSTE24

Link: http://compbio.charite.de/hpoweb/showterm?id=HP:0008065
